Disease: nephritis
Species: Danio rerio
Database: Alliance of Genome Resources disease annotations
Description: A kidney disease that is characterized by an inflammation of the kidneys.
Identifier: DOID:10952
Synonyms: nephritides
Parent terms: is a kidney disease; is a Inflammation
Child terms with annotated genes: lupus nephritis (59); interstitial nephritis (34); Alport syndrome (12); pyelitis (24); glomerulonephritis (289)
Evidence codes: IEA electronic annotation

Associated genes (37):
- ccnd2b (cyclin D2, b): marker via orthology, IEA based on Ccnd2 (Rno)
- icam3 (intercellular adhesion molecule 3): implicated via orthology, IEA based on Icam1 (Rno)
- ptk2bb (protein tyrosine kinase 2 beta, b): implicated via orthology, IEA based on Ptk2b (Rno)
- ifng1 (interferon gamma 1): marker via orthology, IEA based on IFNG (Hsa)
- agt (angiotensinogen): marker via orthology, IEA based on Agt (Rno)
- mmp2 (matrix metallopeptidase 2): implicated via orthology, IEA based on Mmp2 (Rno)
- smad6a (SMAD family member 6a): marker via orthology, IEA based on Smad6 (Rno)
- edn1 (endothelin 1): marker via orthology, IEA based on Edn1 (Rno)
- ccnd2a (cyclin D2, a): marker via orthology, IEA based on Ccnd2 (Rno)
- pparaa (peroxisome proliferator-activated receptor alpha a): implicated via orthology, IEA based on Ppara (Rno)
- si:ch73-208g10.1 (si:ch73-208g10.1): implicated via orthology, IEA based on Icam1 (Rno)
- postna (periostin, osteoblast specific factor a): marker via orthology, IEA based on Postn (Rno)
- cfl1 (cofilin 1): marker via orthology, IEA based on Cfl1 (Rno)
- shc1 (SHC (Src homology 2 domain containing) transforming protein 1): implicated via orthology, IEA based on Shc1 (Rno)
- smad7 (SMAD family member 7): marker via orthology, IEA based on Smad7 (Rno)
- rag1 (recombination activating 1): implicated via orthology, IEA based on Rag1 (Rno)
- snrpd1 (small nuclear ribonucleoprotein D1 polypeptide): implicated via orthology, IEA based on SNRPD1 (Hsa), Snrpd1 (Rno)
- col1a1a (collagen, type I, alpha 1a): marker via orthology, IEA based on Col1a1 (Rno)
- hp (haptoglobin): marker via orthology, IEA based on Hp (Rno)
- zmp:0000001082 (zmp:0000001082): implicated via orthology, IEA based on Itgal (Rno)
- ptk2ba (protein tyrosine kinase 2 beta, a): implicated via orthology, IEA based on Ptk2b (Rno)
- sirt6 (sirtuin 6): marker via orthology, IEA based on SIRT6 (Hsa)
- ifng1r (interferon gamma related): marker via orthology, IEA based on IFNG (Hsa)
- casp8 (caspase 8, apoptosis-related cysteine peptidase): marker via orthology, IEA based on Casp8 (Rno)
- ace (angiotensin I converting enzyme (peptidyl-dipeptidase A) 1): implicated via orthology, IEA based on ACE (Hsa)
- pparab (peroxisome proliferator-activated receptor alpha b): implicated via orthology, IEA based on Ppara (Rno)
- ccl38.6 (chemokine (C-C motif) ligand 38, duplicate 6): marker via orthology, IEA based on CCL2 (Hsa)
- itga4 (integrin subunit alpha 4): implicated via orthology, IEA based on Itga4 (Rno)
- ccl35.2 (chemokine (C-C motif) ligand 35, duplicate 2): marker via orthology, IEA based on Ccl3 (Rno)
- ptk2ab (protein tyrosine kinase 2ab): implicated via orthology, IEA based on Ptk2 (Rno)
- col1a1b (collagen, type I, alpha 1b): marker via orthology, IEA based on Col1a1 (Rno)
- smad6b (SMAD family member 6b): marker via orthology, IEA based on Smad6 (Rno)
- ptk2aa (protein tyrosine kinase 2aa): implicated via orthology, IEA based on Ptk2 (Rno)
- agtr1b (angiotensin II receptor, type 1b): implicated via orthology, IEA based on Agtr1a (Rno)
- parp1 (poly (ADP-ribose) polymerase 1): implicated via orthology, IEA based on PARP1 (Hsa)
- ccl38.1 (chemokine (C-C motif) ligand 38, duplicate 1): marker via orthology, IEA based on CCL2 (Hsa)
- ccl35.1 (chemokine (C-C motif) ligand 35, duplicate 1): marker via orthology, IEA based on Ccl3 (Rno)

Further genes annotated to more specific terms (293):
crp7, tfa, ccl20a.4, b4galt1l, itgb3b, tnfsf14a, rhoaa, rhoca, c1qa, myh9b, cfb, c3a.3, tnfrsf11b, prf1.7, cndp1, anxa5a, apoa1b, csf1a, angpt2a, bcl2a, ptafr, ccn2a, rnls, anxa5b, rapgef1b,
trim8a, zgc:123107, nfe2l2a, vegfaa, cdk2, pax2a, mmp14a, vegfab, mapk8b, fn1b, tpo, zmp:0000001138, crp5, myo9ab, fabp1b.2, bdkrb1, fgfr1a, ccr6a, ltbp1, gja5b, rhoab, gdnfb, actr3, ptprub, mhc2dgb,
pdgfba, shha, apold1b, igf1ra, mthfr, myo1eb, tnfrsf1b, f2, il17a/f2, sox18, nos2a, cxcr2, stat6, apoea, fabp1a, hbl4, tnfaip2b, lpla, ccr2, cfhl2, tnfrsf1a, add2, stat4, mmp30, ccr11.1,
crp3, cdkn1a, il1fma, actn1, itga8, bmp7b, prf1.3, anln2, pdgfd, fbn1, epx, itgam.2, nphs2, prf1.2, ptger2a, c3a.2, agtr2, pde5ab, lipca, ly6m5, dusp1, cfhl5, rapgef1a, cxcl8b.3, prf1.1,
ccr6b, vcam1a, plekha7a, il17a/f3, cfh, myh9a, mapk14b, itga3b, rhocb, igf1rb, actn3a, gadd45ga, inf2, b2m, actn2b, f5, cfi, mhc2d8.45b1, cmasa, egf, ep300a, shhb, fn1a, admb, havcr1,
fabp1b.1, rgs2, pparg, pgfb, rbp4, ambp, itgb1b, tmem63c, csf1ra, mtor, ccl20b, mmp9, sparc, crb2b, ccl20l, trpc6b, lrpap1, rap1gapa, crb2a, rap1gapb, nppa, mif, smad1, ly97.2, calca,
crp6, pgfa, vcam1b, ppp3ca, rhoac, plekha7b, itgb1b.1, trim8b, ly97.3, ptgs1, magi2b, prf1.5, wasa, tlr9, syk, gdnfa, mtr, actn4, cd40, ngfb, gja5a, alox12, col4a3, mapk14a, tnfaip2a,
cxcl32b.1, c3a.6, tnfsf13b, zgc:153993, pdgfbb, slit2, tnfb, mapk8a, cyb5a, wasb, mbl2, mhc2dab, nr4a1, fosab, cxcl8b.1, hbegfb, hbl1, dgke, apold1a, cd59a, actn3b, cd40lg, mhc2dga, nr3c1, baxa,
fan1, crp4, itgb1a, cxcl12a, cxcl8a, csf1rb, mmp14b, ngfa, spp1, myoc, mhc2dbb, mhc2daa, vwf, mpx, hbegfa, ms4a17a.11, fas, clu, lrp2a, il1b, il17a/f1, csf1b, myo9aa, cdkn1bb, apol1,
chga, srgap1a, itgb1b.2, mpv17, nos2b, tgfbr2a, pde5aa, cmasb, add1, fgfr1b, gadd45gb.1, ppp3cb, cfhl1, agtr1a, plce1, nphs1, otub1b, fosaa, mhc2dcb, apoa1a, hspb1, cxcl12b, acsm3, serpine1, itga3a,
c6.1, otub1a, selp, apoeb, itgb3a, snrpe, tnfa, c3a.1, pla2g7, gas6, pias1b, cd28, b4galt1, vldlr, lgals2a, cfbl, anln, srgap1b, prf1.9, bfb, prf1.6, ccl20a.3, c3b.1, tlr1, pfn2b,
myo1ea, hbl2, col4a5, il10, trpc6a, cd2ap, col4a4, tgfbr2b, pax2b, sele, abca1a, c3b.2, spry2, ep300b, apcs, c3a.4, si:busm1-194e12.8, npnta
